respiratory chain complex I
Danio rerio, Gene Ontology annotations

Respiratory chain complex I is an enzyme of the respiratory chain. It consists of several polypeptide chains and is L-shaped, with a horizontal arm lying in the membrane and a vertical arm that projects into the matrix. The electrons of NADH enter the chain at this complex.

Identifier: GO:0045271
Synonyms: NADH dehydrogenase (ubiquinone) complex; NADH dehydrogenase complex (ubiquinone); NADH-Q oxidoreductase complex
Parent terms: is a NADH dehydrogenase complex; is a respiratory chain complex; is a transmembrane transporter complex
Aspect: cellular component
Evidence codes: IBA biological aspect of ancestor; IEA electronic annotation

Genes annotated directly (6):
- ndufs2 (NADH:ubiquinone oxidoreductase core subunit S2): part of, IBA; IEA
- ndufa3 (NADH:ubiquinone oxidoreductase subunit A3): part of, IEA; IBA
- ndufab1b (NADH:ubiquinone oxidoreductase subunit AB1b): part of, IBA; IEA
- ndufc1 (NADH:ubiquinone oxidoreductase subunit C1): part of, IEA; IBA
- ndufv3 (NADH:ubiquinone oxidoreductase subunit V3): part of, IEA; IBA
- ndufaf2 (NADH:ubiquinone oxidoreductase complex assembly factor 2): part of, IEA

Genes annotated directly: part of, IBA (10):
- mt-nd5 (NADH dehydrogenase 5, mitochondrial)
- ndufs7 (NADH:ubiquinone oxidoreductase core subunit S7)
- mt-nd2 (NADH dehydrogenase 2, mitochondrial)
- ndufs4 (NADH:ubiquinone oxidoreductase subunit S4)
- ndufb11 (NADH:ubiquinone oxidoreductase subunit B11)
- mt-nd3 (NADH dehydrogenase 3, mitochondrial)
- ndufs8b (NADH:ubiquinone oxidoreductase core subunit S8b)
- mt-nd1 (NADH dehydrogenase 1, mitochondrial)
- mt-nd4 (NADH dehydrogenase 4, mitochondrial)
- ndufa1 (NADH:ubiquinone oxidoreductase subunit A1)
